Organism: Homo sapiens
Source: Gene Ontology annotations
Aspect: biological process
Evidence codes: IMP mutant phenotype

Genes annotated directly (1):
- CAV3 (caveolin 3): involved in, IMP PMID:12847114

GO term: negative regulation of sarcomere organization
Any process that decreases the rate, frequency or extent of myofibril assembly by organization of muscle actomyosin into sarcomeres. The sarcomere is the repeating unit of a myofibril in a muscle cell, composed of an array of overlapping thick and thin filaments between two adjacent Z discs.
Identifier: GO:0060299
Synonyms: negative regulation of sarcomere organisation
Parent terms: is a negative regulation of cell development; is a negative regulation of cytoskeleton organization; is a regulation of sarcomere organization; is a negative regulation of organelle assembly; is a negative regulation of supramolecular fiber organization
Regulates: negatively regulates sarcomere organization
